Transcription factor: PYE (AT3G47640)
Species: Arabidopsis thaliana
Database: AGRIS AtRegNet

Confirmed direct targets, repressed, PMID 20675571 (3):
- FRO3 (ferric reduction oxidase 3)
- NAS4 (nicotianamine synthase 4)
- ZIF1 (zinc induced facilitator 1)

Unconfirmed direct targets, PMID 20675571 (66):
- AGL44 (AGAMOUS-like 44)
- AP2 (Integrase-type DNA-binding superfamily protein)
- AT1G11820 (O-Glycosyl hydrolases family 17 protein)
- AT1G23030 (ARM repeat superfamily protein)
- AT1G24420 (HXXXD-type acyl-transferase family protein)
- AT1G56220 (Dormancy/auxin associated family protein)
- AT1G68580 (Agenet and bromo-adjacent homology (BAH) domain-containing protein)
- AT1G72460 (Leucine-rich repeat protein kinase family protein)
- AT1G74770 (zinc ion binding protein)
- AT1G74780 (Nodulin-like / Major Facilitator Superfamily protein)
- AT1G74790 (catalytics)
- AT2G14850 (transcriptional regulator of RNA polII, SAGA, subunit)
- AT2G15440 (polysaccharide biosynthesis protein (DUF579))
- AT2G15450 (Pectin lyase-like superfamily protein)
- AT2G24545 (ncRNA)
- AT2G24550 (major centromere autoantigen B-like protein)
- AT2G24560 (GDSL-like Lipase/Acylhydrolase family protein)
- AT2G30090 (Acyl-CoA N-acyltransferases (NAT) superfamily protein)
- AT2G30100 (pentatricopeptide (PPR) repeat-containing protein)
- AT2G33710 (Integrase-type DNA-binding superfamily protein)
- AT2G33720 (AP2/B3-like transcriptional factor family protein)
- AT2G46060 (transmembrane protein-like protein)
- AT2G46930 (Pectinacetylesterase family protein)
- AT3G13700 (RNA-binding (RRM/RBD/RNP motifs) family protein)
- AT3G15200 (Tetratricopeptide repeat (TPR)-like superfamily protein)
- AT3G21650 (Protein phosphatase 2A regulatory B subunit family protein)
- AT3G47630 (translocator assembly/maintenance protein)
- AT3G47650 (DnaJ/Hsp40 cysteine-rich domain superfamily protein)
- AT3G47660 (Regulator of chromosome condensation (RCC1) family protein)
- AT3G48140 (B12D protein)
- AT3G55430 (O-Glycosyl hydrolases family 17 protein)
- AT3G57060 (binding protein)
- AT3G57070 (Glutaredoxin family protein)
- AT4G00585 (uncharacterized protein)
- AT4G00590 (N-terminal nucleophile aminohydrolases (Ntn hydrolases) superfamily protein)
- AT4G01730 (DHHC-type zinc finger family protein)
- AT5G03140 (Concanavalin A-like lectin protein kinase family protein)
- AT5G03230 (senescence regulator (Protein of unknown function, DUF584))
- AT5G45310 (coiled-coil protein)
- AT5G45410 (zinc finger B-box protein)
- AT5G45430 (Protein kinase superfamily protein)
- DEL2 (DP-E2F-like 2)
- DIP2 (E3 ubiquitin-protein ligase)
- EDA25 (CCAAT-binding factor)
- ERF4 (ethylene responsive element binding factor 4)
- G3Pp1 (putative glycerol-3-phosphate transporter 1)
- GLX1 (glyoxalase/bleomycin resistance protein/dioxygenase superfamily protein)
- GMII (golgi alpha-mannosidase II)
- JAZ6 (jasmonate-zim-domain protein 6)
- LHT2 (lysine histidine transporter 2)
- MCCA (methylcrotonyl-CoA carboxylase alpha chain)
- MGP (C2H2 and C2HC zinc fingers superfamily protein)
- MIR168b (ncRNA)
- NET1D (kinase interacting (KIP1-like) family protein)
- NRPE5 (Eukaryotic rpb5 RNA polymerase subunit family protein)
- PEX11B (peroxin 11B)
- POL (Protein phosphatase 2C family protein)
- PRA1.F4 (prenylated RAB acceptor 1.F4)
- PRR5 (two-component response regulator-like protein)
- RSU1 (miscRNA)
- SIG4 (sigma factor 4)
- SIR (sulfite reductase)
- TMAC2 (AFP2 (ABI five-binding protein 2) family protein)
- TPI (triosephosphate isomerase)
- TWD1 (FKBP-type peptidyl-prolyl cis-trans isomerase family protein)
- UTR2 (UDP-galactose transporter 2)
